# peptide-N4-(N-acetyl-beta-glucosaminyl)asparagine amidase activity

Organism: Bos taurus
Source: Gene Ontology annotations
Aspect: molecular function
Evidence codes: IBA biological aspect of ancestor; IEA electronic annotation

Catalysis of the reaction: 4-N-(N-acetyl-D-glucosaminyl)-protein + H2O = N-acetyl-beta-D-glucosaminylamine + peptide L-aspartate. This reaction is the hydrolysis of an N4-(acetyl-beta-D-glucosaminyl)asparagine residue in which the N-acetyl-D-glucosamine residue may be further glycosylated, to yield a (substituted) N-acetyl-beta-D-glucosaminylamine and the peptide containing an aspartic residue.

Genes annotated directly (1):
- NGLY1 (N-glycanase 1): enables, IEA; IBA

Identifier: GO:0000224
Synonyms: PNGase
Parent terms: is a hydrolase activity, acting on carbon-nitrogen (but not peptide) bonds, in linear amides
